Organism: Homo sapiens
Source: Harmonizome dataset Pathway Commons Protein-Protein Interactions
Set type: interacting protein
Association: protein-protein associations from low-throughput or high-throughput protein-protein interaction data
Measurement: association by data aggregation

Genes (70):
A1BG, A2M, AHSG, ALB, AMBP, APCS, APOA1, APOA2, APOA4, APOC1, APOC2, APOC3, APOE, APOM, ASPM, C1R, C1S, C3, C4A, C4BPA, C4BPB, C6, C9, CD5L, CFB,
CFH, CLU, CP, DNA2, DUOX1, EPYC, F2, FGA, FGB, FGG, FN1, GC, GCC2, HP, HPR, HRG, IGFALS, IGHG2, IGLC2, IGLL5, ITIH1, ITIH2, ITIH4, KIAA0753, KIRREL1,
KLC1, KNG1, LBP, LUM, OPTN, ORM2, PLG, PON1, PON3, PROS1, SAA2, SAA4, SERPINA1, SERPIND1, SHBG, SPTLC2, TRIM33, TTR, UBE2L3, VTN

Gene set: COL6A6
collagen, type VI, alpha 6.  (NCBI Entrez Gene Database, 131873)
Link: http://www.ncbi.nlm.nih.gov/gene/131873
